Organism: Homo sapiens
Source: GeneSigDB
Tissue: Head and Neck Cancer
Study organism: Human
Platform: Custom cDNA Array
Source paper: PMID 16489042, SuppTable1b1

Genes (348):
ABCB6, ABHD1, AC002094.1, ACD, ACLY, ACTA1, ACTA2, ACTB, ACTN1, ADAM12, ADAMTS1, ADAMTS2, AEBP1, AGPAT2, AGRN, AIMP2, AKR1B1, ALCAM, AMPD1, ANAPC11, AP2M1, APOA1, ARL17A, ARL6IP5, BASP1,
BIN1, BIRC2, BRAF, C19orf53, C1QTNF6, C4orf46, C8orf33, CA6, CAD, CALD1, CALM2, CALR, CAMK1, CAV2, CBX3, CCL3, CCN2, CCND1, CCT6A, CD14, CD248, CD99, CD99L2, CDC34, CDH2,
CDX1, CELF4, CHCHD2, CHLSN, CLEC11A, CLTC, CMTM6, CNBP, COL11A1, COL18A1, COL1A2, COL3A1, COL4A1, COL5A1, COL5A2, COL5A3, COL6A1, COL6A3, COL7A1, COMMD5, COX7A1, CREB3, CRISPLD2, CSF2, CSRP2,
CSRP3, CTDSP1, CTHRC1, CTSB, CTSK, CXCL6, CXCL8, CYB5R3, CYC1, CYP27B1, DAP, DARS1, DCN, DDIT3, DDX55, DECR1, DHRS2, DNAI2, DRG1, DSG2, DTNA, DUSP26, DYNC1H1, EBF2, EEF1G,
EIF4A2, EML1, EMP3, ENO1, ENO3, ENPP3, ENY2, ERH, ERO1B, ETV6, FADS3, FAM156A, FAM171A1, FAM20C, FAP, FBXO32, FGFR1, FHIP1B, FHL1, FHOD3, FN1, FSTL1, FTH1, FTL, GAL,
GALNT2, GAPDH, GCN1, GFRA1, GID8, GLE1, GLS, GPSM3, GPX7, GREM1, GSTO1, H1-0, HARS1, HIVEP1, HNRNPL, HPS4, HRG, HSD17B11, HSP90AA1, HSPA1A, HTRA1, HTRA3, IER3, IGF1R, IGF2,
IGFBP7, IGHM, IL6, IMPDH2, INHA, INVS, IPO4, IRS2, ITGB1BP1, ITGB4, ITPKA, JPT1, KCNQ5, KDELR2, KIF27, KIFAP3, KLF16, KLF9, KLHL15, KLHL24, KTN1, LAMA3, LAMB3, LARP6, LDHA,
LDHB, LGALS1, LOXL1, LPCAT4, LRSAM1, LTAP1, LTBP2, LUM, MAD2L1BP, MAGEA12, MAN1B1, MAPK1, MATR3, MEG3, METTL3, MFAP5, MGP, MMD, MMP1, MMP2, MMP26, MRC2, MRFAP1, MRI1, MRPS24,
MSX1, MTDH, MUS81, MXRA8, MYBPH, MYH7, MYO10, NCOR2, NDUFA10, NDUFV1, NEMF, NFKBIA, NID2, NIFK, NIPSNAP1, NME2, NPC2, NSMAF, OPN3, P3H3, P4HA2, PABPC4, PAG1, PAM, PANX2,
PAQR5, PARK7, PCED1B, PCID2, PCMT1, PCOLCE, PDE4A, PDGFC, PGS1, PHC2, PI4KA, PKMYT1, PLAU, PLEC, PLVAP, POFUT1, POSTN, PPM1J, PRPF31, PRSS23, PSMB5, PTDSS1, PTOV1, PTPRK, PYGO2,
RAG2, RALA, RAMP1, RAP1B, RARRES2, RASAL2, RBP7, RBPMS, RHBDD1, RHO, RNASE1, RPL3, RPL7, RPS23, RPS4Y1, RPS6KA2, RTTN, SAMHD1, SCARF1, SDC2, SEC11A, SEC61G, SEMA3C, SEPHS2, SERINC1,
SERPINE1, SERPINF1, SERPINH1, SF3B2, SHROOM3, SIVA1, SKA3, SLC22A16, SLC2A4RG, SLC31A1, SMS, SNAP23, SNRNP70, SOD2, SPANXB1, SPARC, SPARCL1, SPATS2L, SRM, SRPX2, SSBP4, STEEP1, STN1, STOML1, STRAP,
SULF2, TAC3, TAGLN, TBX2, TCEAL3, TCEAL8, TCF25, TCF3, TCF4, TCOF1, TGDS, TGFB1, TGFBI, THBS2, THBS4, THRA, THY1, TIMP2, TMEM230, TMSB4X, TNC, TNFAIP3, TNFRSF1A, TNFRSF1B, TPM1,
TPM2, TPTE, TRIO, TSC22D1, TSPAN5, TTC7A, TTL, TUBA1B, TUBG2, UBTD1, UGP2, UPRT, VASH1, VCAN, WAC, WDR13, WLS, XRCC6, YBX2, YWHAH, YY1, ZNF235, ZNF641

Signature: HeadandNeck_Roepman06_429genes
Supplementary Table S1b Predictive genes showing positive correlation with lymph node metastasis
